VCB complex
Xenopus laevis, Gene Ontology annotations

A protein complex that possesses ubiquitin ligase activity; the complex is usually pentameric; for example, in mammals the subunits are pVHL, elongin B, elongin C, cullin-2 (Cul2), and Rbx1.

Identifier: GO:0030891
Synonyms: pVHL-elongin C-elongin B complex; VHL complex; von Hippel-Lindau tumor suppressor complex
Parent terms: is a cytoplasmic ubiquitin ligase complex
Aspect: cellular component
Evidence codes: IEA electronic annotation

Genes annotated directly (1):
- elob.L (elongin B L homeolog): part of, IEA
